Organism: Mus musculus
Source: MSigDB 2026.2.Mm, GO biological process

Members (274):
Gli3, Nr2e1, Neurog2, Rorb, Mir92-1, Mir9-1, Lypd6, Brinp1, L1cam, Cdh11, Mir141, Ptch1, Sfrp2, Foxp2, Lbx1, B4galt5, Grcc10, Zeb2, Nin, Slc25a46, Chrnb2, Nkx6-1, Prdm8, Psen1, Tbx20,
Wnt4, Pou3f4, Gdf7, Zc4h2, Tfap2c, Mir9-3, Gdpd5, Nhlh2, Plxna3, Ldb1, Gsx1, Mir18, Isl2, Lmx1a, Pten, Dcx, Gba1, Wnt5a, Sertm2, Arhgef28, Nrxn1, Ryk, Cln8, Lonrf2, Tfap2a,
Lhx4, Mir19b-1, Sptbn4, Adat2, Elavl4, Arhgap35, Bloc1s2, Mir9-2, Hes5, Ccdc134, Btg2, Psap, Ntrk2, Sall3, Rapgef2, B4galt6, Tsku, Atp2b2, Wnt3a, Drd1, Arx, Ighmbp2, Szt2, Ptf1a, Gsx2,
Nkx2-2, Kndc1, Lhx3, Id4, Prox1, Inhba, Ephb2, Akt1, Mir376a, Casz1, Arhgap36, D16Ertd472e, Dlx2, Dlx1, Celf1, Lhx8, Shh, Tulp3, Wnt7a, Lhx1, Pax3, Atf5, Shank3, Phox2a, Pou4f1,
Ulk1, Cacna1a, Gbx2, Foxg1, Atxn2, Lingo1, Draxin, Ndnf, Wdr47, Brinp2, Mir200c, Ubb, Adarb1, Agtpbp1, Ttll1, Sall1, Ophn1, Mir17, Spg11, Gbx1, Mir200b, Nfib, Isl1, Kcnq2, Brinp3,
Disc1, Nkx2-1, Samd4b, Fezf2, Grid2, Uqcrq, Fbxo45, Tox, Sox2, Mir20a, Prkca, Robo1, Nfix, Herc1, Foxn4, Tctn1, Dmrt3, Plxna4, Mir200a, Scyl3, Lep, Slit2, Unc5d, Scyl2, Nrp2,
Neurod1, Cdk5, Rac1, Sfrp1, Sox1, Slc4a10, Epha4, Lhx6, Ikzf1, Nrp1, Fgf8, Gli2, Crk, Cbln1, Abt1, Wnt2, Cend1, Ptger3, Ctnnb1, Caps2, Hes1, Uncx, Drd2, Wnt1, Olig3,
Hoxc10, Cntn2, Ptk2, Ttc21b, Fgf2, Olig2, Lhx5, Sox5, Zswim6, Ephb1, Mir19a, Kifbp, Ttc36, B2m, Tuba1a, Rac3, Dicer1, Hoxd10, Ndel1, Sema3a, Rora, Dync2h1, Fgfr2, Pax7, Mir429,
Nfe2l1, D130043K22Rik, Scn1b, Fgfr1, Tal1, Igsf3, Spock1, Tbr1, Agbl4, Atp7a, Lmo4, Ulk4, Scyl1, Zfp335, Mnx1, Gigyf2, Gata2, Chd5, Eomes, Gnaq, Sema3e, Ephb3, Nanos1, Pax6, Dvl3,
Dll4, Phox2b, Bmp2, Mycbp2, Pals1, Lmx1b, Nav2, Nr4a2, Atg7, Ascl1, Sin3a, Taok1, Nova2, Ogdh, Erbb4, Csnk1d, Pou4f2, Csf1r, Dbx1, Gabrb1, Dcc, Pex5, Map2, Skor2, Pafah1b1,
Hprt1, Faim2, Dclk1, Ift172, Dkk1, Npy, Wnt9b, Robo2, Wnt3, Dclk2, Adat3, Otp, Bcl11b, Zmiz1, Spast, Neurod4, Smo, Hoxa1, Bhlhe22, Emx1, Crkl, Gba2, Dlx5, Plxna1

Gene list: GOBP_CENTRAL_NERVOUS_SYSTEM_NEURON_DIFFERENTIATION
central nervous system neuron differentiation
Exact source: GO:0021953
